Organism: Homo sapiens
Source: TransmiR v3, ChIP-seq

Level 1: binding at a predicted promoter (229):
hsa-mir-1184-3, hsa-mir-4513, hsa-mir-5694, hsa-mir-219a-1, hsa-mir-2355, hsa-mir-3184, hsa-mir-4508, hsa-mir-335, hsa-mir-4522, hsa-mir-4638, hsa-mir-1234, hsa-mir-4712, hsa-mir-6529, hsa-mir-1199, hsa-mir-12136, hsa-mir-3178, hsa-mir-10397, hsa-mir-4683, hsa-mir-613, hsa-mir-5087, hsa-mir-3168, hsa-mir-718, hsa-mir-10394, hsa-mir-670, hsa-mir-3671,
hsa-mir-3913-1, hsa-mir-1303, hsa-mir-203b, hsa-mir-3919, hsa-mir-548ae-1, hsa-mir-8063, hsa-mir-6777, hsa-mir-4733, hsa-mir-4678, hsa-mir-4710, hsa-mir-1225, hsa-mir-212, hsa-mir-6131, hsa-mir-4536-2, hsa-mir-4737, hsa-mir-10523, hsa-mir-9-1, hsa-mir-4516, hsa-mir-8057, hsa-mir-9718, hsa-mir-1910, hsa-mir-11401, hsa-mir-9898, hsa-mir-1843, hsa-mir-6859-4,
hsa-mir-548f-3, hsa-mir-3180-1, hsa-mir-190a, hsa-mir-563, hsa-mir-6880, hsa-mir-132, hsa-mir-4538, hsa-mir-10400, hsa-mir-3180-3, hsa-mir-1258, hsa-mir-6511a-2, hsa-mir-4665, hsa-mir-12121, hsa-mir-4794, hsa-mir-6090, hsa-mir-3188, hsa-mir-3622a, hsa-mir-6089-1, hsa-mir-1247, hsa-mir-10393, hsa-mir-421, hsa-mir-6756, hsa-mir-3190, hsa-mir-1180, hsa-mir-12115,
hsa-mir-9-2, hsa-mir-4802, hsa-mir-4746, hsa-mir-6129, hsa-mir-26a-1, hsa-mir-101-1, hsa-mir-4304, hsa-mir-7155, hsa-mir-3678, hsa-mir-197, hsa-mir-4757, hsa-mir-6757, hsa-mir-4754, hsa-mir-5787, hsa-mir-3143, hsa-mir-564, hsa-mir-651, hsa-mir-4287, hsa-mir-1976, hsa-mir-1302-2, hsa-mir-4697, hsa-mir-10399, hsa-mir-4740, hsa-mir-4530, hsa-mir-1271,
hsa-mir-342, hsa-mir-4466, hsa-mir-4692, hsa-mir-451b, hsa-mir-6073, hsa-mir-639, hsa-mir-5188, hsa-mir-3619, hsa-mir-4767, hsa-mir-4486, hsa-mir-5004, hsa-mir-3908, hsa-mir-7112, hsa-mir-4507, hsa-mir-1228, hsa-mir-7845, hsa-mir-4736, hsa-mir-4796, hsa-mir-548ak, hsa-mir-5693, hsa-mir-320b-1, hsa-mir-548v, hsa-mir-3180-2, hsa-mir-374b, hsa-mir-9851,
hsa-mir-4686, hsa-mir-5093, hsa-mir-3688-2, hsa-mir-4539, hsa-mir-3195, hsa-mir-4497, hsa-mir-1285-2, hsa-mir-9986, hsa-mir-10522, hsa-mir-6077, hsa-mir-4429, hsa-mir-5703, hsa-mir-4521, hsa-mir-6833, hsa-mir-3661, hsa-mir-10525, hsa-mir-8076, hsa-mir-1179, hsa-mir-4520-2, hsa-mir-3197, hsa-mir-4537, hsa-mir-4734, hsa-mir-9899, hsa-mir-4464, hsa-mir-1207,
hsa-mir-3913-2, hsa-mir-3648-2, hsa-mir-10396a, hsa-mir-568, hsa-mir-5692c-2, hsa-mir-5580, hsa-mir-663a, hsa-mir-3675, hsa-mir-4505, hsa-mir-4514, hsa-mir-615, hsa-mir-4267, hsa-mir-374a, hsa-mir-3185, hsa-mir-12122, hsa-mir-3199-1, hsa-mir-4763, hsa-mir-1206, hsa-mir-4726, hsa-mir-4322, hsa-mir-12130, hsa-mir-1538, hsa-mir-4674, hsa-mir-4793, hsa-mir-7846,
hsa-mir-129-2, hsa-mir-3649, hsa-mir-9-3, hsa-mir-604, hsa-mir-661, hsa-mir-4716, hsa-mir-4660, hsa-mir-12129, hsa-mir-5696, hsa-mir-3664, hsa-mir-6770-2, hsa-mir-3180-5, hsa-mir-1302-9, hsa-mir-12119, hsa-mir-1302-3, hsa-mir-12117, hsa-mir-3145, hsa-mir-3928, hsa-mir-5688, hsa-mir-938, hsa-mir-3085, hsa-mir-6860, hsa-mir-1184-1, hsa-mir-33b, hsa-mir-10392,
hsa-mir-12127, hsa-mir-7-2, hsa-mir-545, hsa-mir-4492, hsa-mir-3927, hsa-mir-9903, hsa-mir-1184-2, hsa-mir-10395, hsa-mir-1302-10, hsa-mir-4442, hsa-mir-606, hsa-mir-1913, hsa-mir-6859-2, hsa-mir-12133, hsa-mir-551a, hsa-let-7a-3, hsa-mir-1252, hsa-mir-12135, hsa-mir-3134, hsa-mir-5684, hsa-mir-6782, hsa-mir-1205, hsa-mir-3124, hsa-mir-12132, hsa-mir-3972,
hsa-mir-3180-4, hsa-mir-4536-1, hsa-let-7b, hsa-mir-12114

Level 2: binding at a promoter supported by high-throughput data (863):
hsa-let-7a-1, hsa-let-7d, hsa-let-7e, hsa-let-7f-1, hsa-let-7f-2, hsa-let-7g, hsa-let-7i, hsa-mir-101-2, hsa-mir-103a-1, hsa-mir-103a-2, hsa-mir-106b, hsa-mir-107, hsa-mir-10a, hsa-mir-10b, hsa-mir-1178, hsa-mir-1181, hsa-mir-1182, hsa-mir-1183, hsa-mir-1185-1, hsa-mir-1185-2, hsa-mir-1193, hsa-mir-1197, hsa-mir-1204, hsa-mir-1226, hsa-mir-1227,
hsa-mir-1229, hsa-mir-1233-1, hsa-mir-1233-2, hsa-mir-1236, hsa-mir-1237, hsa-mir-1238, hsa-mir-1243, hsa-mir-1244-1, hsa-mir-1248, hsa-mir-1249, hsa-mir-1254-1, hsa-mir-1255a, hsa-mir-1255b-2, hsa-mir-1256, hsa-mir-125a, hsa-mir-126, hsa-mir-1262, hsa-mir-1266, hsa-mir-1268b, hsa-mir-127, hsa-mir-1273c, hsa-mir-1273d, hsa-mir-1273f, hsa-mir-1273g, hsa-mir-1273h,
hsa-mir-1276, hsa-mir-1277, hsa-mir-1278, hsa-mir-128-1, hsa-mir-1281, hsa-mir-1284, hsa-mir-1285-1, hsa-mir-1286, hsa-mir-1287, hsa-mir-1288, hsa-mir-1289-1, hsa-mir-1290, hsa-mir-1291, hsa-mir-1292, hsa-mir-1293, hsa-mir-1294, hsa-mir-1296, hsa-mir-1301, hsa-mir-1302-11, hsa-mir-1302-4, hsa-mir-1302-5, hsa-mir-1304, hsa-mir-1305, hsa-mir-1306, hsa-mir-1307,
hsa-mir-130a, hsa-mir-130b, hsa-mir-1322, hsa-mir-134, hsa-mir-1343, hsa-mir-136, hsa-mir-140, hsa-mir-141, hsa-mir-142, hsa-mir-144, hsa-mir-1469, hsa-mir-146b, hsa-mir-148a, hsa-mir-148b, hsa-mir-149, hsa-mir-151a, hsa-mir-1537, hsa-mir-1539, hsa-mir-154, hsa-mir-15a, hsa-mir-15b, hsa-mir-16-1, hsa-mir-16-2, hsa-mir-17, hsa-mir-181a-1,
hsa-mir-181a-2, hsa-mir-181b-1, hsa-mir-181b-2, hsa-mir-182, hsa-mir-1825, hsa-mir-183, hsa-mir-185, hsa-mir-186, hsa-mir-18a, hsa-mir-1909, hsa-mir-191, hsa-mir-1914, hsa-mir-1915, hsa-mir-193a, hsa-mir-196a-1, hsa-mir-198, hsa-mir-199a-2, hsa-mir-19a, hsa-mir-19b-1, hsa-mir-200a, hsa-mir-200b, hsa-mir-200c, hsa-mir-203a, hsa-mir-20a, hsa-mir-21,
hsa-mir-210, hsa-mir-2110, hsa-mir-2116, hsa-mir-214, hsa-mir-218-1, hsa-mir-218-2, hsa-mir-22, hsa-mir-224, hsa-mir-2276, hsa-mir-2277, hsa-mir-2278, hsa-mir-23a, hsa-mir-23b, hsa-mir-24-1, hsa-mir-24-2, hsa-mir-2467, hsa-mir-25, hsa-mir-26a-2, hsa-mir-26b, hsa-mir-27a, hsa-mir-27b, hsa-mir-28, hsa-mir-2861, hsa-mir-2909, hsa-mir-296,
hsa-mir-298, hsa-mir-299, hsa-mir-29b-2, hsa-mir-29c, hsa-mir-300, hsa-mir-301a, hsa-mir-301b, hsa-mir-3064, hsa-mir-30a, hsa-mir-30b, hsa-mir-30c-1, hsa-mir-30c-2, hsa-mir-30d, hsa-mir-30e, hsa-mir-31, hsa-mir-3115, hsa-mir-3116-1, hsa-mir-3120, hsa-mir-3121, hsa-mir-3122, hsa-mir-3125, hsa-mir-3127, hsa-mir-3128, hsa-mir-3130-2, hsa-mir-3132,
hsa-mir-3133, hsa-mir-3136, hsa-mir-3137, hsa-mir-3138, hsa-mir-3139, hsa-mir-3140, hsa-mir-3146, hsa-mir-3150a, hsa-mir-3153, hsa-mir-3155a, hsa-mir-3157, hsa-mir-3158-1, hsa-mir-3160-1, hsa-mir-3161, hsa-mir-3162, hsa-mir-3163, hsa-mir-3164, hsa-mir-3165, hsa-mir-3170, hsa-mir-3173, hsa-mir-3174, hsa-mir-3175, hsa-mir-3176, hsa-mir-3177, hsa-mir-3179-1,
hsa-mir-3179-4, hsa-mir-3183, hsa-mir-3189, hsa-mir-3192, hsa-mir-3193, hsa-mir-3194, hsa-mir-3198-1, hsa-mir-3198-2, hsa-mir-3199-2, hsa-mir-32, hsa-mir-3200, hsa-mir-3202-1, hsa-mir-320a, hsa-mir-320b-2, hsa-mir-320e, hsa-mir-323a, hsa-mir-323b, hsa-mir-324, hsa-mir-326, hsa-mir-329-1, hsa-mir-329-2, hsa-mir-330, hsa-mir-337, hsa-mir-339, hsa-mir-33a,
hsa-mir-340, hsa-mir-345, hsa-mir-3605, hsa-mir-3607, hsa-mir-3609, hsa-mir-361, hsa-mir-3610, hsa-mir-3611, hsa-mir-3612, hsa-mir-3613, hsa-mir-3614, hsa-mir-3615, hsa-mir-3618, hsa-mir-3620, hsa-mir-3621, hsa-mir-3646, hsa-mir-3650, hsa-mir-3651, hsa-mir-3652, hsa-mir-3653, hsa-mir-3654, hsa-mir-3655, hsa-mir-3656, hsa-mir-3657, hsa-mir-3658,
hsa-mir-365b, hsa-mir-3662, hsa-mir-3666, hsa-mir-3667, hsa-mir-3677, hsa-mir-3680-1, hsa-mir-3680-2, hsa-mir-3684, hsa-mir-369, hsa-mir-3691, hsa-mir-3692, hsa-mir-370, hsa-mir-375, hsa-mir-376a-1, hsa-mir-376a-2, hsa-mir-376b, hsa-mir-376c, hsa-mir-377, hsa-mir-378a, hsa-mir-378d-2, hsa-mir-378g, hsa-mir-378j, hsa-mir-379, hsa-mir-380, hsa-mir-381,
hsa-mir-382, hsa-mir-3909, hsa-mir-3912, hsa-mir-3916, hsa-mir-3917, hsa-mir-3922, hsa-mir-3926-1, hsa-mir-3936, hsa-mir-3939, hsa-mir-3940, hsa-mir-3941, hsa-mir-3942, hsa-mir-3944, hsa-mir-3960, hsa-mir-3973, hsa-mir-3975, hsa-mir-3978, hsa-mir-409, hsa-mir-410, hsa-mir-411, hsa-mir-412, hsa-mir-423, hsa-mir-424, hsa-mir-425, hsa-mir-4257,
hsa-mir-4258, hsa-mir-4259, hsa-mir-4263, hsa-mir-4285, hsa-mir-429, hsa-mir-4292, hsa-mir-4295, hsa-mir-4296, hsa-mir-4297, hsa-mir-4306, hsa-mir-4308, hsa-mir-431, hsa-mir-4315-1, hsa-mir-4315-2, hsa-mir-4317, hsa-mir-432, hsa-mir-4320, hsa-mir-4326, hsa-mir-433, hsa-mir-4421, hsa-mir-4422, hsa-mir-4427, hsa-mir-4434, hsa-mir-4435-1, hsa-mir-4435-2,
hsa-mir-4440, hsa-mir-4441, hsa-mir-4444-1, hsa-mir-4447, hsa-mir-4448, hsa-mir-4449, hsa-mir-4451, hsa-mir-4452, hsa-mir-4453, hsa-mir-4458, hsa-mir-4459, hsa-mir-4467, hsa-mir-4469, hsa-mir-4470, hsa-mir-4476, hsa-mir-4479, hsa-mir-4480, hsa-mir-4482, hsa-mir-4485, hsa-mir-4489, hsa-mir-4496, hsa-mir-4498, hsa-mir-4499, hsa-mir-4503, hsa-mir-4504,
hsa-mir-4506, hsa-mir-450a-1, hsa-mir-450a-2, hsa-mir-450b, hsa-mir-4511, hsa-mir-4512, hsa-mir-4515, hsa-mir-4517, hsa-mir-4519, hsa-mir-451a, hsa-mir-452, hsa-mir-4523, hsa-mir-4525, hsa-mir-4526, hsa-mir-4533, hsa-mir-4534, hsa-mir-454, hsa-mir-4540, hsa-mir-4632, hsa-mir-4633, hsa-mir-4635, hsa-mir-4636, hsa-mir-4637, hsa-mir-4639, hsa-mir-4640,
hsa-mir-4641, hsa-mir-4642, hsa-mir-4644, hsa-mir-4646, hsa-mir-4647, hsa-mir-4648, hsa-mir-4651, hsa-mir-4653, hsa-mir-4654, hsa-mir-4655, hsa-mir-4657, hsa-mir-4658, hsa-mir-4659a, hsa-mir-4663, hsa-mir-4664, hsa-mir-4666a, hsa-mir-4667, hsa-mir-4668, hsa-mir-4669, hsa-mir-4672, hsa-mir-4673, hsa-mir-4676, hsa-mir-4677, hsa-mir-4680, hsa-mir-4681,
hsa-mir-4684, hsa-mir-4685, hsa-mir-4687, hsa-mir-4688, hsa-mir-4690, hsa-mir-4691, hsa-mir-4695, hsa-mir-4699, hsa-mir-4700, hsa-mir-4701, hsa-mir-4706, hsa-mir-4707, hsa-mir-4709, hsa-mir-4714, hsa-mir-4720, hsa-mir-4721, hsa-mir-4722, hsa-mir-4723, hsa-mir-4724, hsa-mir-4725, hsa-mir-4727, hsa-mir-4728, hsa-mir-4729, hsa-mir-4730, hsa-mir-4732,
hsa-mir-4738, hsa-mir-4741, hsa-mir-4742, hsa-mir-4743, hsa-mir-4744, hsa-mir-4745, hsa-mir-4747, hsa-mir-4748, hsa-mir-4749, hsa-mir-4750, hsa-mir-4751, hsa-mir-4753, hsa-mir-4755, hsa-mir-4756, hsa-mir-4758, hsa-mir-4760, hsa-mir-4761, hsa-mir-4762, hsa-mir-4764, hsa-mir-4765, hsa-mir-4766, hsa-mir-4769, hsa-mir-4771-2, hsa-mir-4774, hsa-mir-4775,
hsa-mir-4777, hsa-mir-4779, hsa-mir-4781, hsa-mir-4782, hsa-mir-4784, hsa-mir-4785, hsa-mir-4786, hsa-mir-4795, hsa-mir-4797, hsa-mir-4799, hsa-mir-4800, hsa-mir-4803, hsa-mir-4804, hsa-mir-484, hsa-mir-485, hsa-mir-486-1, hsa-mir-487a, hsa-mir-487b, hsa-mir-491, hsa-mir-493, hsa-mir-494, hsa-mir-495, hsa-mir-496, hsa-mir-4999, hsa-mir-499a,
hsa-mir-5000, hsa-mir-5001, hsa-mir-5003, hsa-mir-5006, hsa-mir-5008, hsa-mir-5009, hsa-mir-5010, hsa-mir-503, hsa-mir-504, hsa-mir-5047, hsa-mir-505, hsa-mir-5088, hsa-mir-5089, hsa-mir-5090, hsa-mir-5091, hsa-mir-5094, hsa-mir-5095, hsa-mir-5096, hsa-mir-5187, hsa-mir-5189, hsa-mir-5190, hsa-mir-5192, hsa-mir-5194, hsa-mir-539, hsa-mir-541,
hsa-mir-542, hsa-mir-543, hsa-mir-544a, hsa-mir-544b, hsa-mir-548a-3, hsa-mir-548aa-2, hsa-mir-548ac, hsa-mir-548ag-2, hsa-mir-548al, hsa-mir-548am, hsa-mir-548an, hsa-mir-548aq, hsa-mir-548ar, hsa-mir-548at, hsa-mir-548au, hsa-mir-548aw, hsa-mir-548ax, hsa-mir-548b, hsa-mir-548bb, hsa-mir-548c, hsa-mir-548d-1, hsa-mir-548e, hsa-mir-548h-3, hsa-mir-548j, hsa-mir-548k,
hsa-mir-548l, hsa-mir-548n, hsa-mir-548o-2, hsa-mir-548p, hsa-mir-548s, hsa-mir-548t, hsa-mir-548u, hsa-mir-550a-1, hsa-mir-550a-2, hsa-mir-550a-3, hsa-mir-551b, hsa-mir-553, hsa-mir-554, hsa-mir-555, hsa-mir-556, hsa-mir-5572, hsa-mir-558, hsa-mir-5581, hsa-mir-5582, hsa-mir-5584, hsa-mir-5585, hsa-mir-5587, hsa-mir-5588, hsa-mir-559, hsa-mir-562,
hsa-mir-566, hsa-mir-567, hsa-mir-5682, hsa-mir-5687, hsa-mir-569, hsa-mir-5690, hsa-mir-5695, hsa-mir-5697, hsa-mir-5706, hsa-mir-571, hsa-mir-574, hsa-mir-576, hsa-mir-578, hsa-mir-579, hsa-mir-580, hsa-mir-581, hsa-mir-582, hsa-mir-583, hsa-mir-585, hsa-mir-586, hsa-mir-588, hsa-mir-589, hsa-mir-590, hsa-mir-591, hsa-mir-593,
hsa-mir-597, hsa-mir-600, hsa-mir-601, hsa-mir-607, hsa-mir-6070, hsa-mir-6075, hsa-mir-6079, hsa-mir-6081, hsa-mir-6084, hsa-mir-609, hsa-mir-611, hsa-mir-612, hsa-mir-6124, hsa-mir-6125, hsa-mir-6132, hsa-mir-6133, hsa-mir-614, hsa-mir-616, hsa-mir-6165, hsa-mir-619, hsa-mir-620, hsa-mir-621, hsa-mir-623, hsa-mir-624, hsa-mir-625,
hsa-mir-626, hsa-mir-627, hsa-mir-628, hsa-mir-629, hsa-mir-630, hsa-mir-632, hsa-mir-634, hsa-mir-635, hsa-mir-636, hsa-mir-637, hsa-mir-638, hsa-mir-640, hsa-mir-641, hsa-mir-643, hsa-mir-644a, hsa-mir-646, hsa-mir-647, hsa-mir-648, hsa-mir-6500, hsa-mir-6501, hsa-mir-6504, hsa-mir-6505, hsa-mir-6506, hsa-mir-6508, hsa-mir-6509,
hsa-mir-6511a-1, hsa-mir-6511b-1, hsa-mir-6511b-2, hsa-mir-6512, hsa-mir-6513, hsa-mir-6514, hsa-mir-6515, hsa-mir-6516, hsa-mir-652, hsa-mir-654, hsa-mir-655, hsa-mir-656, hsa-mir-658, hsa-mir-659, hsa-mir-664a, hsa-mir-664b, hsa-mir-665, hsa-mir-668, hsa-mir-671, hsa-mir-6717, hsa-mir-6719, hsa-mir-6721, hsa-mir-6726, hsa-mir-6727, hsa-mir-6728,
hsa-mir-6729, hsa-mir-6730, hsa-mir-6731, hsa-mir-6732, hsa-mir-6733, hsa-mir-6734, hsa-mir-6735, hsa-mir-6736, hsa-mir-6737, hsa-mir-6738, hsa-mir-6739, hsa-mir-6740, hsa-mir-6741, hsa-mir-6742, hsa-mir-6743, hsa-mir-6745, hsa-mir-6746, hsa-mir-6747, hsa-mir-6748, hsa-mir-6749, hsa-mir-6750, hsa-mir-6751, hsa-mir-6752, hsa-mir-6753, hsa-mir-6754,
hsa-mir-6755, hsa-mir-6758, hsa-mir-6759, hsa-mir-6761, hsa-mir-6762, hsa-mir-6763, hsa-mir-6764, hsa-mir-6766, hsa-mir-6767, hsa-mir-6768, hsa-mir-6769a, hsa-mir-6770-1, hsa-mir-6770-3, hsa-mir-6771, hsa-mir-6773, hsa-mir-6775, hsa-mir-6776, hsa-mir-6778, hsa-mir-6779, hsa-mir-6780a, hsa-mir-6780b, hsa-mir-6781, hsa-mir-6783, hsa-mir-6784, hsa-mir-6785,
hsa-mir-6786, hsa-mir-6787, hsa-mir-6789, hsa-mir-6790, hsa-mir-6791, hsa-mir-6792, hsa-mir-6793, hsa-mir-6795, hsa-mir-6796, hsa-mir-6797, hsa-mir-6798, hsa-mir-6799, hsa-mir-6800, hsa-mir-6801, hsa-mir-6802, hsa-mir-6803, hsa-mir-6804, hsa-mir-6805, hsa-mir-6806, hsa-mir-6807, hsa-mir-6808, hsa-mir-6810, hsa-mir-6811, hsa-mir-6812, hsa-mir-6813,
hsa-mir-6814, hsa-mir-6816, hsa-mir-6817, hsa-mir-6818, hsa-mir-6819, hsa-mir-6820, hsa-mir-6821, hsa-mir-6822, hsa-mir-6823, hsa-mir-6824, hsa-mir-6825, hsa-mir-6826, hsa-mir-6827, hsa-mir-6829, hsa-mir-6830, hsa-mir-6831, hsa-mir-6832, hsa-mir-6834, hsa-mir-6835, hsa-mir-6836, hsa-mir-6837, hsa-mir-6838, hsa-mir-6839, hsa-mir-6840, hsa-mir-6841,
hsa-mir-6842, hsa-mir-6843, hsa-mir-6844, hsa-mir-6845, hsa-mir-6846, hsa-mir-6847, hsa-mir-6848, hsa-mir-6849, hsa-mir-6850, hsa-mir-6851, hsa-mir-6852, hsa-mir-6853, hsa-mir-6854, hsa-mir-6855, hsa-mir-6856, hsa-mir-6857, hsa-mir-6858, hsa-mir-6859-1, hsa-mir-6859-3, hsa-mir-6861, hsa-mir-6862-1, hsa-mir-6862-2, hsa-mir-6864, hsa-mir-6865, hsa-mir-6866,
hsa-mir-6868, hsa-mir-6869, hsa-mir-6870, hsa-mir-6871, hsa-mir-6873, hsa-mir-6874, hsa-mir-6875, hsa-mir-6876, hsa-mir-6877, hsa-mir-6878, hsa-mir-6879, hsa-mir-6881, hsa-mir-6882, hsa-mir-6883, hsa-mir-6884, hsa-mir-6885, hsa-mir-6886, hsa-mir-6888, hsa-mir-6889, hsa-mir-6890, hsa-mir-6891, hsa-mir-6892, hsa-mir-6893, hsa-mir-6894, hsa-mir-6895,
hsa-mir-7-1, hsa-mir-7-3, hsa-mir-7106, hsa-mir-7107, hsa-mir-7108, hsa-mir-7109, hsa-mir-711, hsa-mir-7110, hsa-mir-7111, hsa-mir-7113, hsa-mir-7114, hsa-mir-7150, hsa-mir-7160, hsa-mir-7161, hsa-mir-744, hsa-mir-758, hsa-mir-760, hsa-mir-761, hsa-mir-762, hsa-mir-765, hsa-mir-766, hsa-mir-769, hsa-mir-770, hsa-mir-7703, hsa-mir-7704,
hsa-mir-7705, hsa-mir-7706, hsa-mir-7851, hsa-mir-7854, hsa-mir-7855, hsa-mir-7856, hsa-mir-7974, hsa-mir-7976, hsa-mir-8055, hsa-mir-8064, hsa-mir-8066, hsa-mir-8072, hsa-mir-8075, hsa-mir-8077, hsa-mir-8082, hsa-mir-8085, hsa-mir-8086, hsa-mir-877, hsa-mir-889, hsa-mir-922, hsa-mir-92a-1, hsa-mir-92b, hsa-mir-93, hsa-mir-933, hsa-mir-937,
hsa-mir-939, hsa-mir-940, hsa-mir-941-1, hsa-mir-941-2, hsa-mir-941-3, hsa-mir-941-4, hsa-mir-941-5, hsa-mir-942, hsa-mir-943, hsa-mir-95, hsa-mir-96, hsa-mir-98, hsa-mir-99b

Transcription factor: NELFA (negative elongation factor complex member A)
